Japanese encephalitis virus matrix protein M
Homo sapiens, Enrichr library Virus-Host PPI P-HIPSTer 2020

Set type: human proteins that interact, or are predicted to interact, with a virus or viral protein
Resource: http://phipster.org/

Genes (17):
- YWHAG (tyrosine 3-monooxygenase/tryptophan 5-monooxygenase activation protein gamma)
- SFN (stratifin)
- YWHAQ (tyrosine 3-monooxygenase/tryptophan 5-monooxygenase activation protein theta)
- YWHAZ (tyrosine 3-monooxygenase/tryptophan 5-monooxygenase activation protein zeta)
- YWHAE (tyrosine 3-monooxygenase/tryptophan 5-monooxygenase activation protein epsilon)
- HBQ1 (hemoglobin subunit theta 1)
- BAG3 (BAG cochaperone 3)
- APP (amyloid beta precursor protein)
- STAT3 (signal transducer and activator of transcription 3)
- GRB2 (growth factor receptor bound protein 2)
- NPM1 (nucleophosmin 1)
- YWHAB (tyrosine 3-monooxygenase/tryptophan 5-monooxygenase activation protein beta)
- SRC (SRC proto-oncogene, non-receptor tyrosine kinase)
- STAT1 (signal transducer and activator of transcription 1)
- YWHAH (tyrosine 3-monooxygenase/tryptophan 5-monooxygenase activation protein eta)
- HBM (hemoglobin subunit mu)
- DNM1 (dynamin 1)
